GOMF_CHOLESTEROL_BINDING
Homo sapiens, MSigDB 2026.2.Hs, GO molecular function

cholesterol binding

Exact source: GO:0015485

Members (57):
ABCA1, ABCG1, ANXA6, APOA1, APOA2, APOC3, APOD, APOF, CAV1, CD81, CETP, ERLIN1, FABP1, GPR155, GRAMD1A, GRAMD1B, GRAMD1C, MINAR2, NFE2L1, NINJ2, NPC1, NPC1L1, NPC2, NR1H3, OSBP2,
OSBPL10, OSBPL1A, OSBPL2, OSBPL3, OSBPL5, OSBPL6, OSBPL7, OSBPL8, PIKFYVE, PMP2, PROM2, PTCH1, SCARB2, SCP2, SIDT1, SLC38A9, SMO, SOAT1, SOAT2, STAR, STARD3, STARD3NL, STARD4, STARD5, STING1,
SULT2B1, SYP, TMEM97, TSPO, TSPO2, VDAC1, VDAC2
